Gene set: LGR5
Species: Homo sapiens
Database: Harmonizome dataset Pathway Commons Protein-Protein Interactions
Description: leucine-rich repeat containing G protein-coupled receptor 5.  (NCBI Entrez Gene Database, 8549)
Link: http://www.ncbi.nlm.nih.gov/gene/8549
Set type: interacting protein
Association: protein-protein associations from low-throughput or high-throughput protein-protein interaction data
Measurement: association by data aggregation

Genes (469):
TPX2, PTK2, BLOC1S6, RAPGEF4, STXBP3, ATP6V1C2, COMMD3, VPS33A, PDCD6, RALA, ULK3, VAMP7, AP1G1, DIAPH1, BLOC1S5, CDC42BPB, DYNC1H1, CDK4, FLOT1, RAB1A, UHRF1, ADRM1, RSF1, TFRC, SEPTIN10,
IQGAP3, RANGAP1, SLC25A33, SNAP23, TLN2, COPG1, CADPS2, NIBAN2, PDCD4, GOPC, SEPTIN11, GOLIM4, VPS16, SCAMP1, CISD2, RAB9A, AHNAK, CKAP5, TNFAIP8, GNA11, VPS33B, HCFC1, BCAP29, EPS8L3, VTA1,
STAT1, RAB5C, ERLIN1, EXOC7, PRAF2, PHB2, PLEK2, MOSPD2, SGK3, RAB14, FLNB, GPRC5A, PDS5A, MCM2, COPE, STEAP3, SEPTIN9, EXOC6, GOLPH3, PLEKHF2, ATP6V1C1, ASPSCR1, MTOR, FRMPD3, RRAS2,
ZWILCH, JAK1, GBF1, COPB2, PRKCD, PITPNA, TAP2, KIFC1, BAZ1B, PGAM5, GNAI2, LGMN, RAB10, PPP4R3A, SNX1, GSK3B, PPP1CA, ARL6IP1, STX4, CHMP2A, SWAP70, MVP, AP2B1, CDC42, ERGIC3,
CDK5, HTT, TXLNG, RAB6A, KLC1, TAGLN2, AKT1S1, RHOT1, VPS29, SCFD2, SMAD2, CDC5L, SEC22B, ATP6V1A, LAMP1, STAT3, SEPTIN8, SPTBN1, GRIPAP1, AP1M2, MAPK3, PLIN3, ATP6V1D, PPP1CB, RTN3,
MYOF, AP2A1, HGS, KIF5B, ARF4, EPB41L2, STARD10, EXOC1, SYK, RAB7A, RAB5B, USP8, CTNNB1, CNN2, CCDC50, ATP6V0C, TRIM24, IQGAP1, SYNJ2BP, ARL8A, HLA-C, SHB, RALB, PHB1, EIF2B1,
ARCN1, GAA, FNBP1L, ZFYVE1, ATP6V0D1, CANX, SACM1L, SNX3, DNM2, STX5, KIF20B, RAC1, URGCP, RAB35, PRKAG1, NUP50, RAP1A, ATP6V1E1, SEC23A, RAP2B, DNMBP, CHMP1B, RHOT2, VPS4A, RAB23,
VPS37B, GNB1, BAZ1A, EIF2D, ANXA1, NRBP1, CACYBP, TAP1, ATG7, VPS36, BET1, RHEB, RAB11B, OSBPL10, CAB39, GNAI3, LRCH4, RACK1, GNAI1, ACTN4, USE1, CENPV, MAPK1, HSPA1B, WASHC2A,
RAB17, TRAPPC3, SNPH, CPNE3, VPS28, COG4, TJP2, PLEKHA5, MARK2, STX12, SNX5, IST1, EPHA2, ATP6V1H, MAPK8, MAP2K4, GNAS, TP53BP2, KLC2, SIGMAR1, CHMP5, TMED10, SCAMP3, KLC4, EPS8L2,
BIN1, CLTC, VPS18, EIF2B4, RHOA, EXOC2, CCND1, RAB21, RABL6, GDI2, RAN, PRKAB1, TEC, PDS5B, PLEKHH1, CLTA, ADAM10, SMC1A, SEC61B, SEL1L, PLEC, DIDO1, NCAPG, SFT2D3, SMC4,
PPP1R9B, EIF2B5, DOCK6, DOCK1, TXLNA, VPS26A, RAB2A, MAPRE1, DCTN2, MAP2K3, VAMP3, PTP4A1, GOSR2, KIF2A, ERLIN2, PRKAR2A, RSU1, TJP1, ELMO3, GLYR1, RIF1, CALR, IQGAP2, PPM1A, VPS51,
ANXA9, VAV2, CHP1, PIK3R1, DST, NSF, MYO7B, STAG1, ZFPL1, EXOC5, EXOC8, EHD1, PIN1, MYH9, OSBP, CDK1, CHD4, KIF4A, RAP1GDS1, ECSIT, STAMBPL1, ACAP2, PPP2CA, FGD4, SLC30A9,
ABR, CSNK1A1, EXOC3, ATP6V1G1, RABAC1, VIPAS39, IPCEF1, TBC1D4, RANBP1, WASL, WASF2, SMC3, STARD5, TRRAP, NAPG, PITPNB, TOM1, PLEKHG3, VPS4B, DYNC1LI2, RAB33B, PKN2, EIF2B3, STX3, ZNRF3,
RAB13, GRB2, SPECC1L, ZW10, STAM, PIK3C2B, VASP, STOML2, TRAPPC4, EHD4, ARHGAP8, EPS8, ANXA3, RAB3GAP1, SAR1A, ZWINT, DGKK, CTNND1, HOOK1, ARL2, MAPKAPK3, RABL3, CPNE1, PLA2G4B, NRAS,
LRP10, STX18, ANXA5, NUDC, SNX12, RIMS1, STX16, UNC93B1, TLN1, PDCD6IP, DYNC1I2, VAPA, ANXA7, SMAD4, ARHGEF10L, COPZ1, MAD2L1, RBX1, SEPTIN14, DOCK5, VTI1A, CASK, RASL11A, SDF4, SCFD1,
RAB8A, RAB43, GOSR1, SCARB2, DCTN3, SYNE2, RINT1, CHMP1A, RAB5A, ARAP1, STX17, SEPTIN2, KIF1A, RMND1, AGK, ANXA2, SNF8, CDIPT, PLEKHA2, SCAMP2, VAPB, SKP1, PRKDC, COG3, NSMCE3,
ACOT11, LMO7, COPB1, AP3D1, ATM, RANBP17, SEPTIN7, RACGAP1, XPO4, LIN7C, UCHL3, PPP1R7, TM9SF1, RPS6KA5, RAB18, SNX14, ILKAP, SNX2, MAPK7, RNF43, MAPK8IP3, USH1C, RAB19, BCAP31, ATG5,
XPO7, AIDA, PLEKHA7, USP9X, ASAH1, DUSP3, CHD3, ANXA11, ATP6V1B2, SEC61A1, CSNK2A2, ANKRD11, CNPY3, PPP5C, VPS35, ERGIC1, SNX13, PTPN1, ARHGAP35, MAPK14, VAMP8, XPOT, RABEP1, TRIM28, ARL1,
ANXA4, VAC14, SMC2, SNX4, DGKQ, BCCIP, CFL1, ANXA6, GIGYF2, SEC31A, EIF2B2, EXOC4, PLA2G4A, PSEN1, PLS1, ARF1, STXBP2, SCP2, VPS25
